Organism: Homo sapiens
Source: Harmonizome dataset TargetScan Predicted Nonconserved microRNA Targets
Set type: microRNA
Association: target gene-microRNA associations predicted using nonconserved miRNA seed sequences
Measurement: association by computational motif search

Genes (90):
SLC6A3, SH2B2, CERK, ILDR2, ASB6, EIF2S1, TUBGCP3, USH2A, REM2, COG8, C1S, SOHLH2, CCDC169-SOHLH2, PDF, SLC36A2, SMAD1, RIPOR2, GAB3, XKRY, NFX1, XKRYP7, TSPAN5, MXRA5, CD276, ERG,
RFLNB, MAN1B1, MAOA, TAFA3, EML2, TTL, F11, CAVIN1, NAV1, LAMP2, ZNF41, C1QTNF8, IQCJ, GAGE8, ARRB1, TCTN3, RHBDF1, FLRT2, GPR156, CYP8B1, C2CD2, GAS7, SRSF8, SEMA6B, IRX2,
GLRX, ATG5, ACVR2B, NFKBIZ, TIMELESS, NIPBL, GBX2, PLA2G12A, MEX3A, NUPR1, ADCY9, LYPD1, GLS, TRHDE, A2M, HTR2C, CRMP1, C20orf173, LEPR, AQP4, KIR3DS1, TOR3A, KIR2DL2, ABI2, KIR2DL1,
HACD1, SPAG6, ZNF490, KIR2DS4, PLXNA2, NDRG3, TREM1, OPN5, ZC3H12D, KIR2DS5, KIR2DS2, KIR2DL4, ACTR1A, IPPK, ZNF33A

Gene list: hsa-miR-187
Link: http://www.targetscan.org/cgi-bin/targetscan/vert_70/targetscan.cgi?mirg=hsa-miR-187
